NADP phosphatase activity
Homo sapiens, Gene Ontology annotations

Catalysis of the reaction: H2O + NADP+ = NAD+ + phosphate.

Identifier: GO:0019178
Parent terms: is a phosphatase activity
Aspect: molecular function
Evidence codes: IDA direct assay; IEA electronic annotation

Genes annotated directly (1):
- NOCT (nocturnin): enables, IDA PMID:31147539; IEA
